microRNA set: Glycosylation and related congenital defects
Species: Homo sapiens
Database: miEAA, miRPathDB WikiPathways mature

microRNAs (11):
hsa-miR-100-5p, hsa-miR-1255a, hsa-miR-1255b-5p, hsa-miR-128-3p, hsa-miR-4649-5p, hsa-miR-4659a-5p, hsa-miR-4659b-5p, hsa-miR-6165, hsa-miR-6502-3p, hsa-miR-6729-5p, hsa-miR-7-5p
